PMC6488738-mmc6.xlsx-SOX13-Target Gene SOX13
Homo sapiens, Enrichr library Rummagene transcription factors

Study: PMC6488738
Set type: gene sets mined from supplementary tables of open-access papers
Resource: https://rummagene.com/

Genes (42):
- PCSK2 (proprotein convertase subtilisin/kexin type 2)
- SOCS2 (suppressor of cytokine signaling 2)
- DUSP4 (dual specificity phosphatase 4)
- CREB3L1 (cAMP responsive element binding protein 3 like 1)
- ROBO3 (roundabout guidance receptor 3)
- NR1D1 (nuclear receptor subfamily 1 group D member 1)
- SIX6 (SIX homeobox 6)
- SOX13 (SRY-box transcription factor 13)
- HR (HR lysine demethylase and nuclear receptor corepressor)
- SSTR2 (somatostatin receptor 2)
- PER2 (period circadian regulator 2)
- DRD1 (dopamine receptor D1)
- SPRED2 (sprouty related EVH1 domain containing 2)
- C3 (complement C3)
- SERPINE1 (serpin family E member 1)
- SLC6A8 (solute carrier family 6 member 8)
- DLK1 (delta like non-canonical Notch ligand 1)
- PLCH2 (phospholipase C eta 2)
- NR4A3 (nuclear receptor subfamily 4 group A member 3)
- NR4A1 (nuclear receptor subfamily 4 group A member 1)
- RFTN1 (raftlin, lipid raft linker 1)
- SOX2 (SRY-box transcription factor 2)
- TGFA (transforming growth factor alpha)
- ITGB4 (integrin subunit beta 4)
- ISL1 (ISL LIM homeobox 1)
- TCF12 (transcription factor 12)
- PBX3 (PBX homeobox 3)
- PELI2 (pellino E3 ubiquitin protein ligase family member 2)
- SCN3B (sodium voltage-gated channel beta subunit 3)
- GRIN2C (glutamate ionotropic receptor NMDA type subunit 2C)
- ALDH1A1 (aldehyde dehydrogenase 1 family member A1)
- SCG2 (secretogranin II)
- IGFBP5 (insulin like growth factor binding protein 5)
- RASL12 (RAS like family 12)
- GPR37 (G protein-coupled receptor 37)
- FNDC5 (fibronectin type III domain containing 5)
- GJB1 (gap junction protein beta 1)
- PRDM12 (PR/SET domain 12)
- RORA (RAR related orphan receptor A)
- EPHB1 (EPH receptor B1)
- SDC4 (syndecan 4)
- SLCO3A1 (solute carrier organic anion transporter family member 3A1)
